Gene list: SNU-840
Species: Homo sapiens
Database: Enrichr library DepMap CRISPR GeneDependency CellLines 2023
Set type: genes whose CRISPR knockout reduces the fitness of a cancer cell line
Resource: https://depmap.org/

Genes (485):
RNF103 RTL8C COX11 NMNAT1 MRPS30 IGF2BP2 GJA3 C17orf58 LGALS7B MARCHF9 UBE4B RCC1L RHBDF1 TMEM165 MRPS28 SLC44A3 GLI4 HNRNPA0 UCK1 LTB4R2 USE1 CEP131 PSMF1 CASTOR2 BCAP31
GOLGA6L6 CTDNEP1 INO80C SMIM3 MUC20 TNPO1 CEP97 NME2 RABIF RSAD1 NDUFB2 MOG PSPC1 MTRF1L KLF7 PIGH OST4 WDR73 CADM4 UBE2H RCOR2 CASKIN2 EEF1AKMT2 LGALS9B CC2D1B
ARMC6 HMCES TRIM43 DNM1 BRAT1 WDR44 NR2C2AP FERMT2 CCND3 CSPG4 SAP130 ZNF789 LCE3A TFAP4 EHMT2 RASGRP2 MIEN1 TTBK1 ACD H1-2 H2BC26 FAR2 NISCH SMG8 STAG2
KIF18B NDUFC1 DPM2 UBL7 ZNF839 LCN6 TFAP2A NDUFAF2 PTBP1 SLMAP TUBB4B IGLON5 BMF ACTR1B ZNF536 LIX1L NDE1 MATK MRPS18B MRPL17 KRTAP10-9 GATC MAP10 AAAS UBE2O
TM2D1 YAP1 EPC2 TWF2 RRAD GPAT2 TFAP2C TMEM89 TOR2A PCIF1 ZNF696 CERS2 REEP2 MALL ZBTB39 PTRH1 AQP7 STARD7 PIK3CA H2AC8 MDM4 REV3L GALK1 CRAMP1 NDUFA8
TFPT JMJD6 RBM33 ELF3 OR2C1 MXRA7 MAP3K11 LTF CHTF18 C8orf33 BLTP2 GJC3 COX6B1 B4GALT3 C8orf76 CDC42SE1 PRKAR2A PC C3orf38 PAQR6 LLPH PACSIN3 MKRN1 TGFBRAP1 HSF1
RICTOR SPMIP6 RRP36 H2AC21 KIF15 GLRX3 DOLK NFIA TEN1 BAZ1B SLC3A2 MED10 MYRF TMEM242 DEF8 NPEPPS OTUB1 TOX4 RNF168 PDCD5 ICE2 C16orf95 RMND5A FOSL1 MAP1LC3B
HAP1 SYNPO2L USF2 NFE2L2 CYP2A13 GAB1 RASL12 ERBB2 CNOT9 FKBP1A KCNC4 RAD54L MBLAC1 LTBP3 RAB13 HOXC10 NDUFB4 UMPS RAB10 COA8 GOLGA6B NFKBIE C1QTNF1 ATP23 BRI3
BARD1 MICOS10 NDUFS2 POLQ PIGM HAPLN2 WDR26 DPM3 HIGD2A ATP5MG MIB1 SCRT1 KMT2D DIDO1 SCYL1 STAMBP SNX32 IGSF3 JUN PDCL MUS81 RHPN1 CD2BP2 PARP10 TGIF1
TMEM240 TRAF7 KIAA1328 ELMO2 CRK MAGEH1 VOPP1 NIPBL COX10 CA5A HJV SOCS3 KATNB1 SEPTIN9 EDC4 WDR48 ATP5MC1 CRX DRAP1 DROSHA THUMPD1 TSPYL5 PITPNM1 VKORC1L1 COQ2
NDUFA2 KRT33A SIRT7 HID1 NDUFAF3 XRCC2 PPM1D THEM5 GPRIN2 SMIM7 QRICH1 APRT DUSP22 MDM2 HOXB3 XKR4 SCNM1 BRK1 PAGR1 DSTYK CSH2 RPUSD3 RPE65 TBC1D10C RNF214
PNKP RRAGA AKR7A3 METTL1 MPV17L2 DNAJA1 CYC1 MZT2A KRTAP10-1 VTI1B CSKMT TMEM130 CYP27B1 OR2T27 CKS2 ZFPM1 WDR86 SEZ6 SNAI2 ABHD11 PEF1 CNOT11 FAM50A RANBP3 SOWAHC
AK2 RASA4 EXT1 SETD5 GOT2 SELENOH ENSA PSME3 NCOA4 HSBP1 MRPL48 LCN10 MRPL19 KRTAP4-3 SCG5 HSPA14 PGBDF PGBD2 YJEFN3 INS ERBB3 FBLIM1 CNPY4 SSX5 LAPTM4B
F11R SIGLEC11 SLC6A17 FLNB CDK8 ZNRD2 MSL1 FCGR2B MZF1 EXOC8 FAHD2A CPNE7 CUL2 CIBAR2 AKR1B15 EME1 NDUFB6 SP1 POGZ AKIRIN1 CNIH4 NAF1 OVGP1 CRYGD DYNC1LI2
MAEA PSMG1 NSUN5 TMEM44 PSME2 DBNDD1 AMY2A NDUFA5 ZNF687 LST1 GDF11 MEMO1 CACNB3 ZFAND5 NFE2L3 APOC2 NOTO STRIP1 FERMT3 PI4K2A HCAR1 KCNA10 ATP5ME PDS5A XXYLT1
TRIM28 HDGFL2 NPB MTRFR NEDD9 TMSB10 WASHC2C IPO5 C1QTNF9 ZNF511 PVRIG UBE2S IGFLR1 PLEKHM1 KCNJ9 NT5C OR2T2 RHBDL1 CDK6 DOCK5 PARS2 DHRS4 GRK2 MRPL24 SLC35B2
TM7SF2 XYLT2 MT1G MYSM1 LCN8 ZFP57 XTBD1 CEP43 GNAI2 PYM1 METTL17 SNX22 RHOA TACC3 UQCR11 CTNND1 HSPA6 STXBP3 PIK3R2 TCF25 FAAP100 MRPS31 SLC25A5 GCN1 EXT2
SPTSSA PFDN4 CXCL1 SCAF1 DDN NUTM2A LIMD2 OR4N2 VPS9D1 GRHL2 IMPDH2 TOR1AIP2 GSTM4 HSPB7 C12orf56 FAAP20 LAMTOR4 MINDY2 STN1 CCDC22 NDUFB8 ZNF593 MINDY1 USP17L13 GPC2
HECTD1 WWTR1 SLC25A10 CLDN6 MEAK7 HDAC7 ZNF394 EPOP CCNP UCN ZFP36L1 SETDB1 KIAA1143 APOC1 CHTOP KLF5 STX4 AGAP2 TYRO3 C1QBP MANF COG4 PAXIP1 TK1 ATAD2
RELA RPP25L PLEC NDUFB11 IRX3 CENPF DLX3 CLK2 GATAD2A CDC25A
